Transcription factor: HOXC4 (homeobox C4)
Species: Homo sapiens
Database: ChEA3 tissue library, lung
Content: genes co-expressed with the factor in samples of this tissue

Co-expressed genes (300):
HPCA HMX2 HMX3 RSPO4 KCNH2 PSD2 AZGP1P1 SCRT2 POU2AF2 RP4-604G5.3 RASD2 NCAM1 CHRNB2 PDZD4 SYNDIG1 BRSK2 CDK5R2 POU2F3 RCOR2 ACTL6B KCNJ4 IL17RB DPYSL5 LRRC14B NKAIN1
SEMA6C DSCAML1 OGDHL CCDC92B LZTS1 KIF1A NXPH4 PRAME SOBP RP11-834C11.12 SEPTIN3 XKR7 CRMP1 RIMBP2 RAB39A CPLX3 SRL EFNA3 CELF3 FNDC5 DPYSL3 HES6 MYT1 KCNC1 SH2D6
AC152010.1 OLIG1 ASCL2 LINGO1 SCRT1 COL11A2 HCN3 STMN3 B4GALNT4 KCNA2 HOXC6 MYB DDX1 HOXC9 RP1-302G2.5 PIMREG HS6ST3 DGKZ IGKV2OR2-10 DRD2 RIMS3 IGSF21 FOXN4 EN2 BMP7
KLHDC8A RP11-635O16.1 GPC2 MNX1 AVIL USP28 TLX1 TFDP1 NHLH1 GJC3 TMPRSS5 DEFA6 COL9A3 RP11-555K2.2 ANKRD13B TNNI1 SCGB1D2 MYCN ESPN NEFH NYAP1 MAPK8IP2 MTCO2P12 MEX3A SKOR1
DLGAP3 PDSS2 FAM222A NMNAT2 ADGRB2 HOXA10 BMX AASDHPPT CTNNA2 CACNA1B SRPK3 BRSK1 NMU OR14A16 MAST2 GAL3ST3 CELSR3 KCNQ4 ARHGEF19 SLIT1 RBM38 CLPSL2 ANO7 MAGEA9B NBAS
GRM2 PPM1E NRXN2 SHISA7 MARCKSL1 PLEKHG5 UBE2QL1 MAZ MPP2 ATG5 SCAMP5 MAPK8IP1 CUX2 NOXO1 SYT6 TMEM151B FEZF1 CDH22 DLAT CBFA2T2 LHFPL4 TMEM198 CAMKV HOXC5 MYBPC2
CRHR1 PODXL2 NEB CHAT UBE2SP2 TMEM229A TMEM121B CELSR2 GNG13 ARNT2 CDKN1C ZBTB12 TMPRSS3 HEPACAM2 CRHR2 WASF1 CERS6 HTR3E L1CAM ELOVL2 SPINDOC PGBD4P5 PDE2A HDAC2 VANGL2
POU4F1 AC245015.1 ASPNAT RHBDL3 ADORA1 INA ARHGAP33 EMILIN3 FOXO6 HOXC10 KIF5A RCBTB1 LRRC56 CNIH2 CENPV GDAP1L1 RBFOX1 PDIA2 ATP2B2 RTN3 SOWAHA CDC25B APLP1 ATP1A3 SNRNP200
CHRM4 CRACD HOXD3 OR7E99P GPRIN1 WNK2 GPR12 SLC18A3 TSHZ1 SPSB4 HTATSF1 TMEM178B KMT5C ACVR1B MCF2L NKX2-4 MT3 HOXA9 SLC8A2 RUNDC3A MACROH2A2 MCM2 PIDD1 MAP7D2 TUBB2B
TMEM179 ISM2 SMG7 PTPRT ATF5 LOC102724560 HNRNPUL2-BSCL2 HRH3 WSCD1 IGHVII-78-1 YBX1 SCML2 TRPM5 HOXC12 SRRM3 SYT7 IGSF9 PATZ1 MCM7 JPH3 CYP4F32P PRR36 GRIK5 VPS26B ELFN2
TSPOAP1 CKAP5 NTN3 BSN PAQR4 CNPY1 CNP IGSF9B ADAM22 APBA2 GDF1 RAC3 MDC1 NONO CBX2 KDM4A BTBD17 SYP UNC13A SSRP1 SS18L1 FBXO41 NAP1L4 PSD ZW10
KLHDC7A SNAP25 RP11-640N20.6 RTN4R NT5DC2 AC018641.7 TIGD3 NKAPD1 ADGRL1 TRIM28 UBTF SOX9 SLC29A1 GNB3 NRTN ACTG1P22 REC8 CNR1 NCAPD3 IGLV11-55 CAMKK1 GDI1 ENHO LSM14B USP41P
